Phenotype: abnormal myocardial fiber calcium currents
Species: Rattus norvegicus
Database: Rat Genome Database, Mammalian Phenotype annotations
Description: any anomaly in the electrical currents produced by cardiac calcium ion channels, typically measured using  whole-cell patch-clamp techniques
Identifier: MP:0020346
Synonyms: abnormal cardiomyocyte calcium currents
Parent terms: is a abnormal myocardial fiber currents

Genes whose perturbation gives this phenotype (1):
- Myh7b (myosin heavy chain 7B): PMID:32207065
